Disease: Generalized hypopigmentation of hair
Species: Homo sapiens
Database: DisGeNET, all sources
UMLS: C4023400
Class: Disease or Syndrome

Score 0.1 to 0.3 (6):
DKC1, PARN, TERT, TINF2, RTEL1, ACD
